Gene class: Candidate cardiovascular disease genes
Species: Homo sapiens
Database: Human Protein Atlas

Genes (155):
A2M, ACE, ADIPOQ, AGT, ALB, ALDOC, APOA1, APOA2, APOA4, APOB, APOC1, APOC2, APOC3, APOD, APOE, APOH, APOL1, BDH1, C3, CCL2, CD40LG, CETP, CHGA, CHIT1, CKB,
CKM, CLU, CP, CRP, CSF1, CTSB, CXCL8, EDN1, ENG, ENO2, ENO3, EPO, F10, F11, F12, F13A1, F13B, F2, F3, F5, F7, F8, F9, FABP3, FAS,
FGA, FGB, FGF2, FGG, FN1, FST, FTH1, FTL, GFAP, GGT1, GH1, GOT2, HABP2, HEXA, HGF, HPX, ICAM1, IGFBP1, IL10, IL18, IL1B, IL1RN, IL2, IL33R, IL6,
IL6R, IL6ST, INHBA, INS, ITGA2B, LCN2, LEP, LEPR, LPA, LPL, LRP1, MAPT, MB, MBP, MME, MMP1, MMP2, MMP3, MMP9, MPO, MYH11, MYH6, MYH7, MYL2, MYL3,
NGF, NPPA, NPPB, ORM1, PAPPA, PDGFA, PDGFB, PECAM1, PF4, PGAM1, PGF, PLA2G1B, PLA2G7, PLAT, PLG, PON1, PON2, PON3, PROC, PROCR, PROS1, PROZ, PRTN3, PYGB, REN,
RETN, S100B, SELE, SELL, SELP, SELPLG, SERPINA1, SERPINA3, SERPINA5, SERPINC1, SERPIND1, SERPINE1, SERPINF2, SERPING1, SHBG, TFPI, THBD, THBS1, TIMP1, TIMP2, TNF, TNFRSF11B, TNFRSF1A, TNFRSF1B, TNNI3,
TNNT2, TPM1, VEGFA, VTN, VWF
